Organism: Homo sapiens
Source: Rat Genome Database disease ontology annotations
Evidence codes: EXP inferred from experiment; IAGP association of genotype and phenotype; IEP expression pattern; ISO sequence orthology

Genes annotated directly (68):
- SOD2 (superoxide dismutase 2): EXP from CTD PMID:12543247 | susceptibility, IAGP PMID:21940907
- PPIA (peptidylprolyl isomerase A): EXP from CTD PMID:15274141
- NRAS (NRAS proto-oncogene, GTPase): disease progression, ISO PMID:17708355
- MGMT (O-6-methylguanine-DNA methyltransferase): EXP from CTD PMID:24991542
- TSC1 (TSC complex subunit 1): EXP from CTD PMID:18538015
- KRT6B (keratin 6B): EXP from CTD PMID:15274141
- ATP7B (ATPase copper transporting beta): EXP from CTD PMID:12509969
- ENO1 (enolase 1): EXP from CTD PMID:15274141
- PGAM1 (phosphoglycerate mutase 1): EXP from CTD PMID:15274141
- ERCC2 (ERCC excision repair 2, TFIIH core complex helicase subunit): susceptibility, IAGP PMID:17290401
- CLPTM1L (CLPTM1 like): EXP from CTD PMID:27749845
- ANXA2 (annexin A2): EXP from CTD PMID:15274141
- GAPDH (glyceraldehyde-3-phosphate dehydrogenase): EXP from CTD PMID:15274141
- HMGCS2 (3-hydroxy-3-methylglutaryl-CoA synthase 2): EXP from CTD PMID:27816970
- SIRT3 (sirtuin 3): EXP from CTD PMID:21472714
- CCR2 (C-C motif chemokine receptor 2): susceptibility, IAGP PMID:21570337
- SERPINB3 (serpin family B member 3): EXP from CTD PMID:15274141
- LGALS7 (galectin 7): EXP from CTD PMID:15274141
- FGA (fibrinogen alpha chain): EXP from CTD PMID:16239339
- PRTFDC1 (phosphoribosyl transferase domain containing 1): EXP from CTD PMID:17599052
- HRAS (HRas proto-oncogene, GTPase): EXP from CTD PMID:24224046; ISO PMID:19283661
- VDAC2 (voltage dependent anion channel 2): EXP from CTD PMID:15274141
- ADH7 (alcohol dehydrogenase 7 (class IV), mu or sigma polypeptide): EXP from CTD PMID:18500343
- GPN1 (GPN-loop GTPase 1): EXP from CTD PMID:27749845
- RACK1 (receptor for activated C kinase 1): EXP from CTD PMID:15274141
- ADH1B (alcohol dehydrogenase 1B (class I), beta polypeptide): EXP from CTD PMID:18500343
- ETS1 (ETS proto-oncogene 1, transcription factor): disease progression, ISO PMID:17708355
- CRYAB (crystallin alpha B): EXP from CTD PMID:15274141
- XRCC1 (X-ray repair cross complementing 1): susceptibility, IAGP PMID:17290401
- HOXD11 (homeobox D11): EXP from CTD PMID:22227861
- ANXA5 (annexin A5): EXP from CTD PMID:15274141
- UMPS (uridine monophosphate synthetase): EXP from CTD PMID:16757204
- HOXD10 (homeobox D10): EXP from CTD PMID:22227861
- TP53 (tumor protein p53): EXP from CTD PMID:24224046; ISO PMID:16778087; ISO PMID:17595763; 1 more
- IL18 (interleukin 18): EXP from CTD PMID:24349532
- ANXA1 (annexin A1): EXP from CTD PMID:15274141
- ICAM1 (intercellular adhesion molecule 1): EXP from CTD PMID:24069166
- PLAU (plasminogen activator, urokinase): IAGP PMID:15356878
- LAMC3 (laminin subunit gamma 3): EXP from CTD PMID:27749845
- TIAM1 (TIAM Rac1 associated GEF 1): EXP from CTD PMID:27862620
- ADH1C (alcohol dehydrogenase 1C (class I), gamma polypeptide): EXP from CTD PMID:15138216
- AKAP11 (A-kinase anchoring protein 11): IEP PMID:15849745
- MT1A (metallothionein 1A): EXP from CTD PMID:17418620
- FUBP1 (far upstream element binding protein 1): IEP PMID:32481602
- PTK2 (protein tyrosine kinase 2): EXP from CTD PMID:25199511
- MRPL13 (mitochondrial ribosomal protein L13): EXP from CTD PMID:15274141
- CBR3 (carbonyl reductase 3): IEP PMID:19088887
- ERBB3 (erb-b2 receptor tyrosine kinase 3): ISO PMID:17704947
- TPI1 (triosephosphate isomerase 1): EXP from CTD PMID:15274141
- S100P (S100 calcium binding protein P): EXP from CTD PMID:31066245
- PTGS2 (prostaglandin-endoperoxide synthase 2): EXP from CTD PMID:12969226; ISO PMID:20051374
- ERBB2 (erb-b2 receptor tyrosine kinase 2): ISO PMID:17704947
- CCL2 (C-C motif chemokine ligand 2): EXP from CTD PMID:25199511
- CDKN2B-AS1 (CDKN2B and CDKN2A antisense cis and trans regulatory RNA 1): EXP from CTD PMID:27749845
- KRAS (KRas proto-oncogene, GTPase): EXP from CTD PMID:19435901
- HSPB1 (heat shock protein family B (small) member 1): EXP from CTD PMID:15274141
- CLDN1 (claudin 1): EXP from CTD PMID:33665778
- HSPA8 (heat shock protein family A (Hsp70) member 8): EXP from CTD PMID:15274141
- CYP1B1 (cytochrome P450 family 1 subfamily B member 1): EXP from CTD PMID:22114726
- PIK3CA (phosphatidylinositol-4,5-bisphosphate 3-kinase catalytic subunit alpha): EXP from CTD PMID:24224046
- SFN (stratifin): EXP from CTD PMID:15274141
- NDRG1 (N-myc downstream regulated 1): EXP from CTD PMID:22972152
- NAT2 (N-acetyltransferase 2): susceptibility, IAGP PMID:17290401
- NAMPT (nicotinamide phosphoribosyltransferase): EXP from CTD PMID:28501332
- DSPP (dentin sialophosphoprotein): EXP from CTD PMID:21103065
- HOXA5 (homeobox A5): EXP from CTD PMID:22227861
- CDKN2A (cyclin dependent kinase inhibitor 2A): EXP from CTD PMID:24991542
- TSC2 (TSC complex subunit 2): EXP from CTD PMID:18538015

Shown not to apply (1):
- CCL2 : no association, IAGP PMID:21570337

Further genes annotated to more specific terms (201):
PECAM1, CDKN1A, GPX1, PIK3R1, BRINP2, CYP2E1, ANXA7, KDR, AXIN1, RAD21, TNF, DDR2, UCHL1, RELA, IGF1, SERPINF1, CA12, ESPL1, PTEN, DOCK6, TET2, GAS6, GJA1, FGFR4, CYP24A1,
EFHD1, STAG3L1, GUCY1A1, PLCG1, BCL11A, NAIP, EGFR, NETO2, DAPK1, FANCB, FANCI, SOD3, CCND1, JUN, AXIN2, ATM, SLC7A5, SLC1A5, DNMT3B, WNT11, FAT1, SERPINE1, AZGP1, RICTOR, MARCKS,
ISYNA1, SOX11, ASPM, AQP1, SKP2, SNAI1, EZH2, CHAF1B, JUND, GINS2, CDC73, IL33, MET, TERT, ARID2, BIRC2, CTNND1, SLC3A2, ST3GAL4, GSK3B, JAG1, GAS2, FOSL2, H2AX, MARK2,
PCSK1N, BCL2L1, IFNG, EN1, IL13RA2, PTGIS, WNT5B, MIER2, NUF2, JUNB, BIRC3, CERS1, FGF8, MIR222, CDH1, PLAG1, KRT14, PRDX2, MAP2K4, SOX2, CHRNB4, MIR31, FOSL1, ZCCHC8, IL2,
CDKN2B, TTR, KRT15, FANCM, TINF2, PTPN13, CAMK2N1, AGER, NOTCH1, GSTM1, CALR, MIR187, OGG1, EFNB2, GPX4, HGF, FOS, BTK, CYP1A1, DDR1, MIR155, MIR585, IRX4, MCPH1, KMT2D,
TYMS, BCL2, SLC7A11, FANCA, GON4L, BUB1B, ITGB4, ALDH1A1, ANGPT1, VCAN, MMP9, POT1, BARHL2, DKC1, CBX2, GSTT1, PRKD1, BIRC5, AQP3, RBFOX2, IL1B, MT1X, FLT3, TERC, PYGB,
DAXX, ANGPT2, PTGS1, SOX4, KRT5, SON, BRINP3, HES1, IL6, ZIM2, WDPCP, FOSB, MIR20A, ADIPOQ, BHLHE41, VEGFC, FANCL, BST2, FGFR3, GSTP1, MTHFR, HOMER3, MIR491, IL10, ARPC1B,
ABL1, STAT3, SLC24A3, MTUS1, AGAP2, VEGFA, ADA, ERBB4, TLR5, MIR221, ATP6V1C1, FANCG, DTL, PDZK1, CXCL8, FANCC, FANCF, DDX3X, IGFBP2, HP, IL33R, SDHA, TOP2A, MLC1, CAV2,
JAK3

Disease: Mouth Neoplasms
Tumors or cancer of the MOUTH.
Identifier: DOID:9007364
Synonyms: Cancer of Mouth; Cancer of the Mouth; Mouth Cancer; Mouth Cancers; Mouth Neoplasm; Oral Cancer
Parent terms: is a mouth disease; is a Head and Neck Neoplasms
Child terms with annotated genes: oral cavity cancer (143); Salivary Gland Neoplasms (58); Tongue Neoplasms (74); Lip Neoplasms (3); oral mucosa leukoplakia (18)
